Organism: Homo sapiens
Source: ChEA3 tissue library, skin
Content: genes co-expressed with the factor in samples of this tissue

Co-expressed genes (300):
UBXN6, RNH1, FKBP8, CORO1B, NUCB1, MAF1, AP2A1, SCYL1, GNB2, FBXW5, TSPAN4, CENPB, STUB1, SDF4, RAB5C, MAP2K2, GNA11, PLEKHM2, TP53I13, TSC22D4, EVI5L, KEAP1, RBM42, COPE, MGAT1,
DPP7, TLE5, MGAT4B, GJD3, PNPLA6, CD151, OAZ1, RAB1B, STK11, AGPAT2, SLC38A10, BTBD2, NIBAN2, DAPK3, PFKL, OGFR, AKT1, CDIPT, GPAA1, GRINA, LZTS2, LMNA, MBD3, CHMP1A, IRF2BP1,
RAB35, ZNF787, HGS, INF2, TMEM250, HSF1, ARHGDIA, TBC1D9B, MYO1C, PPP1R9B, MXD4, CTDSP1, STARD3, SORBS3, GNAI2, UBTD1, USF2, TRIP6, ZNF865, SCAF1, GRN, RFNG, MPG, CCDC106, DRAP1,
ZDHHC1, SLC39A13, PPP1R12C, ZNF358, FZR1, MAP1LC3A, PLOD3, EVA1B, ARSA, AKT1S1, CSNK1G2, ZNF524, TMEM129, LMF2, CAVIN3, SLC4A2, PNPLA2, NAGLU, NAPA, NELFB, TSPO, MTCH1, ZNF205, PGLS, GIPC1,
OS9, SCAND1, LRP10, LRP3, CD81, ARL6IP4, LAMB2, CDC37, TWF2, SCAMP4, NBL1, MED16, PPP6R1, TRIR, TMEM259, PIP5K1C, ABHD17A, ZBTB45, PPP1R37, IL17RC, CUEDC1, ST6GALNAC6, FAM89B, HOMER3, MLLT1,
PLXNB2, MIB2, ZNF653, PTPA, MAPKAPK2, TMEM240, PPP2R5B, PIK3R2, FASTK, PGAP6, CHPF, MVP, SLC52A2, TMEM115, P4HB, RIC8A, YKT6, TRAF7, G6PD, LY6E, EIF3G, SLC66A2, CACTIN, RELA, MAFK,
RAB11FIP3, CTSZ, TNIP2, EPN1, PLD3, SSBP4, CLPTM1, PKN1, TMEM184B, HDAC5, AP1S1, CRTAP, TSSC4, TFE3, LRFN4, REXO1, CYB5R3, PINK1, OSBPL5, USP20, CLTA, FAM234A, ABHD8, ARPC1B, PPP4C,
ZBTB47, ZER1, NADK, MYDGF, TAF6L, MAP7D1, ABHD12, SHISA4, CIZ1, SHKBP1, LMAN2, MAN1B1, YIPF2, SHARPIN, LZTR1, PLPPR2, ZBTB22, TAOK2, URM1, IDUA, FLOT1, CIC, PRKACA, SPNS1, MZT2B,
ADRM1, RER1, MAN2B1, WDTC1, GUK1, IKBKG, ZC3H7B, TRIOBP, ZYX, RABL6, ANAPC2, PTTG1IP, MTSS2, CCDC85B, GPX1, RAB11B, RTL8C, PLEKHO2, PWWP2B, ERF, CDC42EP1, SLC75A1, C8orf82, SEC61A1, ARL8A,
WIZ, PCDHGC3, CERCAM, DOHH, GNPTG, SEPTIN9, TRADD, ARAP1, AKT2, UNC93B1, PPP1R16A, CLIP2, TBKBP1, PPP2R1A, TPRA1, GPR137, FXR2, RALY, CLEC11A, DVL1, JOSD2, PCBP4, MVB12A, SBF1, SYDE1,
STX5, PEA15, MAPK3, SURF4, ACADS, TNFRSF1A, RABEP2, FURIN, RABAC1, LEMD2, UBE2J2, GTPBP6, ATP6AP1, STRN4, SPATA2L, SNPH, USP35, BAX, CTBP1, WBP2, CFL1, XAB2, DDA1, NCLN, RIN3,
BRI3, OTUD5, COMT, EML3, NFKBIL1, PBXIP1, SH3BP5L, ELK1, ARFGAP1, EMILIN1, ADAT3, EMP3, RCC1L, SH3GL1, VAT1, GPS1, ERGIC1, KLF16, NSMF, ZNF837, BSG, GNL1, SUN2, IMPDH1, LAMP1

Transcription factor: NR1H2 (nuclear receptor subfamily 1 group H member 2)
